Organism: Homo sapiens
Source: miEAA, GO Annotations indirect mature

microRNAs (147):
hsa-miR-106a-5p, hsa-miR-106b-5p, hsa-miR-1207-5p, hsa-miR-1234-3p, hsa-miR-124-3p, hsa-miR-127-5p, hsa-miR-128-3p, hsa-miR-130b-3p, hsa-miR-134-5p, hsa-miR-143-3p, hsa-miR-17-5p, hsa-miR-183-3p, hsa-miR-183-5p, hsa-miR-185-5p, hsa-miR-186-5p, hsa-miR-1909-3p, hsa-miR-1910-5p, hsa-miR-192-5p, hsa-miR-200b-3p, hsa-miR-200c-3p, hsa-miR-20a-5p, hsa-miR-20b-5p, hsa-miR-2114-5p, hsa-miR-215-5p, hsa-miR-216a-3p,
hsa-miR-218-5p, hsa-miR-221-5p, hsa-miR-223-3p, hsa-miR-2277-3p, hsa-miR-25-3p, hsa-miR-29a-3p, hsa-miR-29b-3p, hsa-miR-29c-3p, hsa-miR-3192-5p, hsa-miR-324-5p, hsa-miR-3529-3p, hsa-miR-3609, hsa-miR-361-3p, hsa-miR-3620-3p, hsa-miR-3622b-5p, hsa-miR-3667-3p, hsa-miR-3681-3p, hsa-miR-375-3p, hsa-miR-377-3p, hsa-miR-3910, hsa-miR-3914, hsa-miR-412-3p, hsa-miR-4270, hsa-miR-4278, hsa-miR-429,
hsa-miR-4292, hsa-miR-4300, hsa-miR-4306, hsa-miR-4308, hsa-miR-4441, hsa-miR-4452, hsa-miR-4462, hsa-miR-4467, hsa-miR-4493, hsa-miR-451a, hsa-miR-4521, hsa-miR-455-3p, hsa-miR-4644, hsa-miR-4688, hsa-miR-4690-3p, hsa-miR-4691-5p, hsa-miR-4697-3p, hsa-miR-4704-3p, hsa-miR-4720-5p, hsa-miR-4749-3p, hsa-miR-4763-3p, hsa-miR-4787-5p, hsa-miR-4796-3p, hsa-miR-4799-3p, hsa-miR-484,
hsa-miR-486-3p, hsa-miR-504-5p, hsa-miR-512-5p, hsa-miR-5192, hsa-miR-519d-3p, hsa-miR-526b-3p, hsa-miR-548a-5p, hsa-miR-548ab, hsa-miR-548ad-5p, hsa-miR-548ae-5p, hsa-miR-548ah-5p, hsa-miR-548ak, hsa-miR-548am-5p, hsa-miR-548ap-5p, hsa-miR-548aq-5p, hsa-miR-548ar-5p, hsa-miR-548as-5p, hsa-miR-548at-5p, hsa-miR-548au-5p, hsa-miR-548ay-5p, hsa-miR-548az-5p, hsa-miR-548b-5p, hsa-miR-548bb-5p, hsa-miR-548c-5p, hsa-miR-548d-5p,
hsa-miR-548h-5p, hsa-miR-548i, hsa-miR-548j-5p, hsa-miR-548n, hsa-miR-548o-5p, hsa-miR-548t-5p, hsa-miR-548w, hsa-miR-548y, hsa-miR-5588-5p, hsa-miR-559, hsa-miR-5591-5p, hsa-miR-5685, hsa-miR-605-3p, hsa-miR-6085, hsa-miR-6090, hsa-miR-6126, hsa-miR-6132, hsa-miR-615-3p, hsa-miR-6721-5p, hsa-miR-6722-3p, hsa-miR-6726-5p, hsa-miR-6730-3p, hsa-miR-6743-5p, hsa-miR-6749-3p, hsa-miR-6754-5p,
hsa-miR-6769a-3p, hsa-miR-6770-3p, hsa-miR-6777-3p, hsa-miR-6789-5p, hsa-miR-6791-5p, hsa-miR-6792-3p, hsa-miR-6813-5p, hsa-miR-6820-5p, hsa-miR-6824-5p, hsa-miR-6827-5p, hsa-miR-6836-5p, hsa-miR-6887-3p, hsa-miR-7107-5p, hsa-miR-769-5p, hsa-miR-8065, hsa-miR-8073, hsa-miR-8084, hsa-miR-8485, hsa-miR-888-3p, hsa-miR-9-3p, hsa-miR-920, hsa-miR-93-5p

microRNA set: calcium-independent cell-matrix adhesion (GO:0007161)
